Organism: Homo sapiens
Source: Harmonizome dataset HMDB Metabolites of Enzymes
Set type: metabolite
Association: protein-metabolite associations by manual literature curation
Measurement: association by literature curation

Genes (64):
- PIGB (phosphatidylinositol glycan anchor biosynthesis class B)
- GBA1 (glucosylceramidase beta 1)
- PIGP (phosphatidylinositol glycan anchor biosynthesis class P)
- NPC2 (NPC intracellular cholesterol transporter 2)
- PIGU (phosphatidylinositol glycan anchor biosynthesis class U)
- ACER1 (alkaline ceramidase 1)
- ASAH1 (N-acylsphingosine amidohydrolase 1)
- CD1D (CD1d molecule)
- ASAH2 (N-acylsphingosine amidohydrolase 2)
- CERT1 (ceramide transporter 1)
- PIGW (phosphatidylinositol glycan anchor biosynthesis class W)
- CD1A (CD1a molecule)
- UGCG (UDP-glucose ceramide glucosyltransferase)
- PIGL (phosphatidylinositol glycan anchor biosynthesis class L)
- PIGV (phosphatidylinositol glycan anchor biosynthesis class V)
- GBGT1 (globoside alpha-1,3-N-acetylgalactosaminyltransferase 1 (FORS blood group))
- PIGH (phosphatidylinositol glycan anchor biosynthesis class H)
- PIGA (phosphatidylinositol glycan anchor biosynthesis class A)
- PIGQ (phosphatidylinositol glycan anchor biosynthesis class Q)
- NSMAF (neutral sphingomyelinase activation associated factor)
- PIGF (phosphatidylinositol glycan anchor biosynthesis class F)
- PIGM (phosphatidylinositol glycan anchor biosynthesis class M)
- SMPD4 (sphingomyelin phosphodiesterase 4)
- GBA2 (glucosylceramidase beta 2)
- CPTP (ceramide-1-phosphate transfer protein)
- PIGS (phosphatidylinositol glycan anchor biosynthesis class S)
- PIGT (phosphatidylinositol glycan anchor biosynthesis class T)
- GM2A (ganglioside GM2 activator)
- CERS5 (ceramide synthase 5)
- UGT8 (UDP glycosyltransferase 8)
- SMPD3 (sphingomyelin phosphodiesterase 3)
- CD1C (CD1c molecule)
- GLTPD2 (glycolipid transfer protein domain containing 2)
- PLEKHA8 (pleckstrin homology domain containing A8)
- B3GNT5 (UDP-GlcNAc:betaGal beta-1,3-N-acetylglucosaminyltransferase 5)
- PIGY (phosphatidylinositol glycan anchor biosynthesis class Y)
- PIGK (phosphatidylinositol glycan anchor biosynthesis class K)
- ASAH2B (N-acylsphingosine amidohydrolase 2B)
- PIGX (phosphatidylinositol glycan anchor biosynthesis class X)
- SMPD1 (sphingomyelin phosphodiesterase 1)
- LBP (lipopolysaccharide binding protein)
- PLEKHA8P1 (pleckstrin homology domain containing A8 pseudogene 1)
- SPHK1 (sphingosine kinase 1)
- PIGG (phosphatidylinositol glycan anchor biosynthesis class G (EMM blood group))
- GLTP (glycolipid transfer protein)
- SMPD2 (sphingomyelin phosphodiesterase 2)
- GPAA1 (glycosylphosphatidylinositol anchor attachment 1)
- B3GALT5 (beta-1,3-galactosyltransferase 5)
- KLRB1 (killer cell lectin like receptor B1)
- CERK (ceramide kinase)
- SGMS2 (sphingomyelin synthase 2)
- ENPP7 (ectonucleotide pyrophosphatase/phosphodiesterase 7)
- PIGZ (phosphatidylinositol glycan anchor biosynthesis class Z (Gwada blood group))
- SGPL1 (sphingosine-1-phosphate lyase 1)
- PIGN (phosphatidylinositol glycan anchor biosynthesis class N)
- PIGO (phosphatidylinositol glycan anchor biosynthesis class O)
- ABCA7 (ATP binding cassette subfamily A member 7)
- SGMS1 (sphingomyelin synthase 1)
- CD1E (CD1e molecule)
- CERS1 (ceramide synthase 1)
- GALC (galactosylceramidase)
- CD1B (CD1b molecule)
- ACER2 (alkaline ceramidase 2)
- PIGC (phosphatidylinositol glycan anchor biosynthesis class C)

Gene set: Cer(d18:0/18:0)
Link: http://www.hmdb.ca/metabolites/HMDB11761
